Organism: Homo sapiens
Source: DSigDB
Evidence: ChEMBL activity

Targets (1):
- ALDH1A1 (aldehyde dehydrogenase 1 family member A1): Potency 22.4 nM

Compound: ACROLEIN
